Organism: Homo sapiens
Source: Harmonizome dataset HMDB Metabolites of Enzymes
Set type: metabolite
Association: protein-metabolite associations by manual literature curation
Measurement: association by literature curation

Genes (34):
CPT1B, LIPC, MOGAT1, CES1, CD36, APOA4, CPT2, LIPF, APOB, DGAT2, LPL, DGAT1, APOE, LIPA, MGLL, CETP, PNLIP, PNPLA3, PNLIPRP2, PLB1, APOA5, APOC3, PNLIPRP1, CPT1A, MOGAT3,
MTTP, LIPE, LIPG, PNPLA4, P4HB, APOA1, MOGAT2, SLC27A1, CEL

Gene set: TG(20:1(11Z)/20:2n6/18:4(6Z,9Z,12Z,15Z))
Link: http://www.hmdb.ca/metabolites/HMDB50636
